ethmoid cartilage
Danio rerio, Alliance of Genome Resources curated wild-type expression

Bilaterally paired neurocranium cartilage which is initially plate-like and formed from the anterior fusion between the bilaterally paired trabecula cranii. It grows dorsally between the laminae orbitonasales to attain a complex shape.

Identifier: ZFA:0001405
Synonyms: ethmoid plate
Parent terms: is a chondrocranium cartilage; part of olfactory region; part of neurocranium; part of early palate
Aspect: zebrafish anatomy

Genes expressed here (50):
- smc1al (structural maintenance of chromosomes 1A, like): (Larval:Protruding-mouth, RNA in situ) PMID:19723591
- smc3 (structural maintenance of chromosomes 3): (Larval:Protruding-mouth, RNA in situ) PMID:19723591
- foxe1 (forkhead box E1): (Larval:Day 4, immunohistochemistry) PMID:36994096
- wnt5b (wingless-type MMTV integration site family, member 5b): (Hatching:Long-pec, RNA in situ)
- satb2 (SATB homeobox 2): (Hatching:Long-pec, RNA in situ) PMID:24363063; (Hatching:Long-pec, RNA in situ) PMID:21089028
- tgfb3 (transforming growth factor, beta 3): (Hatching:Long-pec, RNA in situ) PMID:20406684
- kdm6a (lysine demethylase 6A): (Larval:Day 4, RNA in situ) PMID:23354975
- runx2b (RUNX family transcription factor 2b): (Hatching:Long-pec, RNA in situ) PMID:23209659; (Hatching:Long-pec, RNA in situ) PMID:17011755; 3 more
- zfhx3b (zinc finger homeobox 3b): (Hatching:Long-pec, RNA in situ) PMID:39320016
- rspo2 (R-spondin 2): (Larval:Day 5, RNA in situ) PMID:33712657
- loxl3b (lysyl oxidase like 3b): (Hatching:Long-pec, RNA in situ) PMID:21244857
- creb3l2 (cAMP responsive element binding protein 3 like 2): (Hatching:Long-pec, RNA in situ) PMID:21729877; (Hatching:Pec-fin, RNA in situ) PMID:21729877
- acana (aggrecan a): (Larval:Day 4, RNA in situ) PMID:19267601
- fgfr3 (fibroblast growth factor receptor 3): (Hatching:Pec-fin, RNA in situ) PMID:32641982; (Larval:Days 21-29, RNA in situ) PMID:29630949
- col11a2 (collagen, type XI, alpha 2): (Hatching:Long-pec, RNA in situ) PMID:20647059; (Hatching:Long-pec, RNA in situ) PMID:19638309; 3 more
- foxc1b (forkhead box C1b): (Hatching:Long-pec, RNA in situ) PMID:29777011
- irf6 (interferon regulatory factor 6): (Larval:Protruding-mouth, immunohistochemistry) PMID:23154410; (Larval:Protruding-mouth, RNA in situ) PMID:26030420
- plxnb2a.1 (plexin b2a, tandem duplicate 1): (Larval:Protruding-mouth, RNA in situ) PMID:20737504
- zfhx4 (zinc finger homeobox 4): (Hatching:Long-pec, RNA in situ) PMID:39320016
- dact1 (dishevelled binding antagonist of beta catenin 1): (Larval:Protruding-mouth, RNA in situ) PMID:39570288
- ccn2b (cellular communication network factor 2b): (Larval:Day 4, RNA in situ) PMID:20503371
- pcna (proliferating cell nuclear antigen): (Hatching:Long-pec, RNA in situ) PMID:19723591; (Larval:Protruding-mouth, RNA in situ) PMID:19723591
- jun (Jun proto-oncogene, AP-1 transcription factor subunit): (Hatching:Long-pec, RNA in situ) PMID:39320016
- ddr2a (discoidin domain receptor tyrosine kinase 2a): (Larval:Day 5, RNA-seq) PMID:42323896; (Larval:Protruding-mouth, RNA-seq) PMID:42323896
- col2a1a (collagen, type II, alpha 1a): (Hatching:Long-pec, RNA in situ) PMID:27488927; (Hatching:Long-pec, RNA in situ) PMID:26972049; 8 more
- hdac4 (histone deacetylase 4): (Larval:Protruding-mouth, RNA in situ) PMID:22676467
- mgp (matrix Gla protein): (Larval:Days 14-20, RNA in situ) PMID:16458082; (Larval:Day 4, RNA in situ) PMID:16458082; 1 more
- cyp26b1 (cytochrome P450 family 26 subfamily B member 1): (Larval:Day 4, RNA in situ) PMID:18927157; (Larval:Protruding-mouth, RNA in situ) PMID:18927155; 1 more
- xylt1 (xylosyltransferase I): (Hatching:Long-pec, RNA in situ) PMID:21901110
- nog3 (noggin 3): (Hatching:Long-pec, RNA in situ) PMID:10491267
- col10a1a (collagen, type X, alpha 1a): (Larval:Protruding-mouth, RNA in situ) PMID:17033725; (Larval:Day 4, RNA in situ) PMID:31270539; 4 more
- mir140 (microRNA 140): (Larval:Protruding-mouth, RNA in situ) PMID:18264099
- col11a1a (collagen, type XI, alpha 1a): (Larval:Protruding-mouth, RNA in situ) PMID:20647059; (Larval:Protruding-mouth, RNA in situ) PMID:20102740
- rad21a (RAD21 cohesin complex component a): (Larval:Protruding-mouth, RNA in situ) PMID:19723591
- fam20b (FAM20B glycosaminoglycan xylosylkinase): (Hatching:Long-pec, RNA in situ) PMID:21901110
- gdf5 (growth differentiation factor 5): (Larval:Protruding-mouth, RNA in situ) PMID:20201106
- st3gal4 (ST3 beta-galactoside alpha-2,3-sialyltransferase 4): (Larval:Day 5, RNA in situ) PMID:25534026
- ddr2b (discoidin domain receptor tyrosine kinase 2b): (Larval:Day 5, RNA-seq) PMID:42323896; (Larval:Protruding-mouth, RNA-seq) PMID:42323896
- sox9a (SRY-box transcription factor 9a): (Hatching:Long-pec, RNA in situ); (Hatching:Long-pec, RNA in situ) PMID:22016187; 9 more
- six1b (SIX homeobox 1b): (Hatching:Long-pec, RNA in situ) PMID:39320016
- mir27a (microRNA 27a): (Larval:Protruding-mouth, RNA in situ) PMID:28625871; (Hatching:Long-pec, RNA in situ) PMID:28625871
- cacnb4b (calcium voltage-gated channel auxiliary subunit beta 4b): (Larval:Protruding-mouth, RNA in situ) PMID:18682574
- rspo3 (R-spondin 3): (Larval:Day 5, RNA in situ) PMID:33712657; (Hatching:Long-pec, RNA in situ) PMID:33712657
- col11a1b (collagen, type XI, alpha 1b): (Larval:Protruding-mouth, RNA in situ) PMID:20102740
- churc1 (churchill domain containing 1): (Larval:Day 4, RNA in situ) PMID:17521969
- pds5b (PDS5 cohesin associated factor B): (Larval:Protruding-mouth, RNA in situ) PMID:19723591
- wnt9a (wingless-type MMTV integration site family, member 9A): (Larval:Protruding-mouth, RNA in situ) PMID:21093584
- ccn2a (cellular communication network factor 2a): (Hatching:Pec-fin, RNA in situ) PMID:20503371; (Hatching:Long-pec, RNA in situ) PMID:20503371; 1 more
- sox9b (SRY-box transcription factor 9b): (Hatching:Long-pec, RNA in situ) PMID:39320016
- ctsk (cathepsin K): (Hatching:Long-pec, RNA in situ) PMID:24567948
